intracranial aneurysm
Homo sapiens, DISEASES (Jensen lab), experiments channel; confidence from 1 to 5

Abnormal outpouching in the wall of intracranial blood vessels. Most common are the saccular (berry) aneurysms located at branch points in CIRCLE OF WILLIS at the base of the brain. Vessel rupture results in SUBARACHNOID HEMORRHAGE or INTRACRANIAL HEMORRHAGES. Giant aneurysms (>2.5 cm in diameter) may compress adjacent structures, including the OCULOMOTOR NERVE. (From Adams et al., Principles of Neurology, 6th ed, p841)

Identifier: DOID:10941
Synonyms: Anterior Cerebral Artery Aneurysm; Anterior Communicating Artery Aneurysm; Basilar Artery Aneurysm; basilar artery aneurysms; Berry Aneurysm; Berry Aneurysms
Parent terms: is a intracranial arterial disease; is a cerebral arterial disease; is a Aneurysm

Genes annotated directly: confidence 1, TIGA (90):
ANKRD44, AS3MT, ATP2B1, BCAR1, BFSP1, BOLL, BORCS7, C17orf107, C22orf42, CAMTA2, CCDC171, CHRNA3, CHRNA5, CHRNE, CNNM2, CTRB1, CTRB2, CUL4A, DRAM1, DUT, DYNLRB2, ENO3, FBN1, FERD3L, FHIT,
FHL5, FMO1, FMO4, GALNT4, GLTPD2, GP1BA, GRTP1, HYKK, IFITM1, IFITM3, IREB2, IRF1, LAMP1, LINC03041, LINGO2, MARS2, MINK1, MTMR3, MYEOV, NOC3L, P4HA2, PARN, PCID2, PCSK2, PDLIM4,
PFN1, PITPNA, PLCE1, PLCL1, PLD2, POC1B, POLR1F, PRPF8, PSMA4, PSMB6, PTPRG, RFPL2, RFTN2, RILP, RIN2, RNF167, SCARF1, SF3B1, SLC22A4, SLC22A5, SLC24A3, SLC25A11, SLC43A2, SLC47A1, SLC5A4,
SPAG7, SPCS3, SUSD1, TDRD7, TLCD2, TM4SF5, TMOD1, TSTD2, UFL1, VEGFC, VMO1, WASHC3, WDR81, ZNF746, ZNF777

Genes annotated directly: confidence 2, TIGA (83):
- ACSM4 (acyl-CoA synthetase medium chain family member 4)
- ARHGAP32 (Rho GTPase activating protein 32)
- ARPC5L (actin related protein 2/3 complex subunit 5 like)
- BET1L (Bet1 golgi vesicular membrane trafficking protein like)
- CD163 (CD163 molecule)
- CD163L1 (CD163 molecule like 1)
- CDKN2A (cyclin dependent kinase inhibitor 2A)
- CDKN2B (cyclin dependent kinase inhibitor 2B)
- CFDP1 (chromatin remodeling protein CFDP1)
- CHST6 (carbohydrate sulfotransferase 6)
- CIMAP1A (ciliary microtubule associated protein 1A)
- CLEC4C (C-type lectin domain family 4 member C)
- CLK2 (CDC like kinase 2)
- COPS5 (COP9 signalosome subunit 5)
- DMRTA1 (DMRT like family A1)
- DPM3 (dolichyl-phosphate mannosyltransferase subunit 3, regulatory)
- DSCAM (DS cell adhesion molecule)
- EDNRA (endothelin receptor type A)
- ENTREP3 (endosomal transmembrane epsin interactor 3)
- FDPS (farnesyl diphosphate synthase)
- FGD6 (FYVE, RhoGEF and PH domain containing 6)
- GBA1 (glucosylceramidase beta 1)
- GOLGA1 (golgin A1)
- HCN3 (hyperpolarization activated cyclic nucleotide gated potassium channel 3)
- IFITM2 (interferon induced transmembrane protein 2)
- IFITM5 (interferon induced transmembrane protein 5)
- INA (internexin neuronal intermediate filament protein alpha)
- KAZN (kazrin, periplakin interacting protein)
- KCNJ5 (potassium inwardly rectifying channel subfamily J member 5)
- KCNJ5-AS1 (KCNJ5 antisense RNA 1)
- KL (klotho)
- KPTN (kaptin, actin binding protein)
- KRTAP10-1 (keratin associated protein 10-1)
- KRTAP10-2 (keratin associated protein 10-2)
- KRTCAP2 (keratinocyte associated protein 2)
- LRRC3 (leucine rich repeat containing 3)
- MCMDC2 (minichromosome maintenance domain containing 2)
- MEIS3 (Meis homeobox 3)
- MTX1 (metaxin 1)
- MUC1 (mucin 1, cell surface associated)
- NANOG (Nanog homeobox)
- NANOGNB (NANOG neighbor homeobox)
- NAPA (NSF attachment protein alpha)
- NDUFA10 (NADH:ubiquinone oxidoreductase subunit A10)
- NDUFA12 (NADH:ubiquinone oxidoreductase subunit A12)
- NLRP6 (NLR family pyrin domain containing 6)
- NR2C1 (nuclear receptor subfamily 2 group C member 1)
- NR6A1 (nuclear receptor subfamily 6 group A member 1)
- NT5C2 (5'-nucleotidase, cytosolic II)
- OLFML2A (olfactomedin like 2A)
- PDCD1 (programmed cell death 1)
- PGGHG (protein-glucosylgalactosylhydroxylysine glucosidase)
- PKLR (pyruvate kinase L/R)
- PPP1R42 (protein phosphatase 1 regulatory subunit 42)
- PRDM2 (PR/SET domain 2)
- PSMD13 (proteasome 26S subunit, non-ATPase 13)
- RIC8A (RIC8 guanine nucleotide exchange factor A)
- RNF144A (ring finger protein 144A)
- RP1 (RP1 axonemal microtubule associated)
- RPEL1 (ribulose-5-phosphate-3-epimerase like 1)
- RPL35 (ribosomal protein L35)
- RTP5 (receptor transporter protein 5 (putative))
- RUSC1 (RUN and SH3 domain containing 1)
- SCAMP3 (secretory carrier membrane protein 3)
- SCGB1C1 (secretoglobin family 1C member 1)
- SGK3 (serum/glucocorticoid regulated kinase family member 3)
- SIRT3 (sirtuin 3)
- SLC2A14 (solute carrier family 2 member 14)
- SLC2A3 (solute carrier family 2 member 3)
- SLC50A1 (solute carrier family 50 member 1)
- SLC8A2 (solute carrier family 8 member A2)
- SOX17 (SRY-box transcription factor 17)
- STARD13 (StAR related lipid transfer domain containing 13)
- TCF24 (transcription factor 24)
- THBS3 (thrombospondin 3)
- TMEM170A (transmembrane protein 170A)
- TP53AIP1 (tumor protein p53 regulated apoptosis inducing protein 1)
- TRIM46 (tripartite motif containing 46)
- TRPM2 (transient receptor potential cation channel subfamily M member 2)
- TSPEAR (thrombospondin type laminin G domain and EAR repeats)
- VEZT (vezatin, adherens junctions transmembrane protein)
- WDR38 (WD repeat domain 38)
- ZNF541 (zinc finger protein 541)
